lens fiber cell development
Rattus norvegicus, Gene Ontology annotations

The process whose specific outcome is the progression of a lens fiber cell over time, from its formation to the mature structure. Cell development does not include the steps involved in committing a cell to a lens fiber cell fate. A lens fiber cell is any of the elongated, tightly packed cells that make up the bulk of the mature lens in a camera-type eye.

Identifier: GO:0070307
Synonyms: lens fibre cell development
Parent terms: is a epithelial cell development; part of lens fiber cell differentiation
Child terms with annotated genes: lens fiber cell morphogenesis (8)
Aspect: biological process
Evidence codes: IBA biological aspect of ancestor; ISO sequence orthology

Genes annotated directly (2):
- Bfsp1 (beaded filament structural protein 1): acts upstream of or within, ISO | involved in, IBA
- Tmod1 (tropomodulin 1): involved in, ISO

Genes annotated directly: acts upstream of or within, ISO (7):
- Bfsp2 (beaded filament structural protein 2)
- Crygb (crystallin, gamma B)
- Fgfr2 (fibroblast growth factor receptor 2)
- Fgfr3 (fibroblast growth factor receptor 3)
- Frs2 (fibroblast growth factor receptor substrate 2)
- Smarca4 (SWI/SNF related BAF chromatin remodeling complex subunit ATPase 4)
- Vim (vimentin)

Further genes annotated to more specific terms (7):
Prox1, Cryaa, Atf4, Abi2, Prox2, Tbc1d20, Epha2
